Organism: Homo sapiens
Source: Probes & Drugs

Targets (14):
- GAG-POL: modulator
- RORC (RAR related orphan receptor C): biochemical pActivity 4.85
- TBXA2R (thromboxane A2 receptor): cellular pActivity 4.63
- ERVW-4 (endogenous retrovirus group W member 4): inhibitor; biochemical pActivity 5.96; cellular pActivity 7.12; drug target
- OPRM1 (opioid receptor mu 1): biochemical pActivity 4.86
- KCNH2 (potassium voltage-gated channel subfamily H member 2): biochemical pActivity 4.8
- ABCG2 (ATP binding cassette subfamily G member 2 (JR blood group)): cellular pActivity 4.73
- ADRA2A (adrenoceptor alpha 2A): biochemical pActivity 4.87
- MAOA (monoamine oxidase A): biochemical pActivity 4.62
- MDH1 (malate dehydrogenase 1): biochemical pActivity 4.07
- CHRM1 (cholinergic receptor muscarinic 1): cellular pActivity 4.79
- REP: biochemical pActivity 5.4
- ADORA3 (adenosine A3 receptor): biochemical pActivity 4.67
- AMPC: biochemical pActivity 4.05

Compound: DELAVIRDINE
